# PMC9170821-JCMM-26-3183-s001.xlsx-Oligo DAPI ERG VaD Vs NC-Gene ERG

Organism: Homo sapiens
Source: Enrichr library Rummagene transcription factors
Set type: gene sets mined from supplementary tables of open-access papers
Resource: https://rummagene.com/

Genes (550):
NKAIN2 PLCG2 PPP6R3 CCDC81 OGA SRCIN1 CWF19L2 DYRK1A EML1 KALRN TAOK3 POLR2F MT-ND4L NDRG2 CACYBP EIF4G2 SMAD1 HSP90AB1 ATP5F1B DDX6 ARRDC3 FBXO11 MYH11 TRIO ANKAR
NEK3 SEMA6A ZFAND2A CARS1 JDP2 MAIP1 DNAJB6 SLC4A8 ITPR2 ACTB FBXO32 TMPRSS5 CALM1 PPM1H RAB30 ABCA8 APLP2 KCNMB4 CCT6A PRMT2 ZNF189 TECR MXD1 IL17RB PALM2AKAP2
SLC39A6 CCDC88A GKAP1 TTLL7 SELENOW RUVBL2 ANKRD28 MPDZ LINGO1 ADAM17 UNC5C AFMID PTGES3 MFAP3L IER5 FAM13C UBE2B JMJD6 SON CPB2 FKBP5 ZFAND5 SHROOM4 PCBP1 CNTNAP4
SEMA4D PRKD1 TMEFF2 MEIS1 CLDND1 BCLAF1 NME9 KLF9 DLC1 NALCN KCTD8 XPO1 HECW2 TCP1 LRIG1 PPP1R16B PNISR ADAMTS18 PAQR3 KIZ CNTN2 FAM171B BAG3 ST13 TBCD
DDX5 ZNF706 PPP2R2B BOK SQSTM1 TRA2B KATNIP XYLT1 RASGEF1B DNTTIP2 CCT4 CTNND2 SLC25A48 NUDC PPM1K MAP1A ZNF106 ST13P4 MOB4 CRYBG3 SOX2 SOS1 ADAM19 MT-ND4 ZDHHC9
TCF25 RAPGEF5 CYP39A1 YARS1 CDKN1B STIP1 SLC1A3 LDLR CCDC59 RHOBTB3 LPAR1 KIAA1755 HSPA9 ST3GAL1 YY1 ZNF708 CYREN JUN ZKSCAN1 MBOAT2 TP53TG5 SLC3A2 SNX3 HP1BP3 EVA1C
TMEM135 NLGN4X LHFPL2 GLDN CTNNA3 ATP2C1 OSBPL1A SLC7A5 MT-ND2 GLUL UBR2 TRIM26 STAT3 TSC22D2 TANC1 HEY2 GYS1 BCL6 GIPC2 PGAP1 HSPD1 IKZF2 GAB2 MAP2K4 ZNF532
ELOVL5 NKAIN1 AHSA1 ABHD3 CCNI BCO2 FAM124A HSPA4 SLC5A11 WSB1 LRP4 TET3 NDE1 P4HA2 UNC5B GPHRA CPEB4 SNCA ZNF728 YWHAG COMMD10 CCT3 CUEDC1 KLF6 NLGN4Y
YWHAQ CREBRF UBQLN1 HSPE1 OSBPL8 MIB1 SLC22A15 MORC4 H3-3A SOD1 APTX MT-CO2 SH3BGR ZFYVE16 MAPK10 NAA16 PLPP1 TPT1P8 ZNF726 DPP10 FKBP4 PLPP4 PLOD3 HMGCS1 ZNF608
DUSP16 EIF2S2 HSPA4L BCAS2 SLC7A14 SKIC8 NAV2 CPEB2 HTATIP2 ZDHHC11 PDS5A HSPA1A COL18A1 IRS2 OPA1 CLU ABCA9 PLCL1 TAF7 SLC6A1 CASP7 MT-ND1 SPATA22 NT5DC1 COPA
KCNIP4 CNDP1 HIBCH SLIT2 FOS ATF3 PLA2G4C ZBTB16 DPH6 ADAM9 DYSF SLAIN1 QDPR PCBP3 DDX3X HERC4 KIF5B TCEAL9 ZNF281 USPL1 UTP23 BAALC KCNAB1 TRAPPC9 LANCL1
PFKFB3 GNAS KDM5A EIF5 DLL1 CERCAM HSPA1B EDA PPFIBP2 SORBS1 NUDT9 PDZD2 ASNS HYDIN ZNF718 PKDCC PGK1 SCD TUBA1B OPALIN ELAVL3 NHLRC3 CRYL1 FRK PLEKHA7
MT-CO3 ZCCHC2 TARS1 YTHDC1 PLOD1 PPP2R2A PLCXD1 TSPYL4 MTCH1 KANSL1L DOCK3 LRP1B MRPL18 MRPS6 GPHRB RELN ZNF652 PLEKHG1 MORF4L1 FGFR1 AZI2 PRR5L GAB4 PI16 SRRM2
EIF1 DNAJC1 TECPR2 UTY P4HA1 GRIA3 KIF19 KLRD1 PDE1A ZNF609 SESN3 FOXN2 RANGAP1 PMP2 MT-ATP6 HMGB1 RASGRF2 EEPD1 MT-CYB MAT2A TF MOG TIAM1 TPT1 MAPT
FMO5 CBR1 CERS6 RANBP3 ARHGAP5 GULP1 H3-5 ZNF483 ZNF732 ZNF716 PDE5A RORA SPATS2L SNAP23 UBL3 DGKE HNRNPF TMEM165 HSPA8 SGMS1 CA2 CKS2 GRID1 NRXN3 RNF169
SUGT1 DNAJB2 NUFIP2 ARFGEF3 PREX1 PROX1 RNF220 SETD5 EDIL3 MKRN3 USP9X ITPK1 ENOX2 ZDHHC20 SERPINH1 NAALADL2 STK39 SARAF OTUD7A CTTNBP2 SLC44A1 ABHD17B HSP90AB3P CLK1 PPP2CB
SPEN ADGRL3 WHRN PIEZO2 DOCK5 DPYD HSP90AA4P SOX10 RRAGD ATP11A CALN1 ANP32CP PTN CAST DAPK2 RPS15 LCOR FXR1 CAMK2D RPL37A MEIS2 ANAPC16 AZIN1 ZNF490 CRYAB
MT-ND3 ZNF595 RPL13 LARGE1 ZNF90 DYNLL1 GPIHBP1 DNAJB1 PAPOLA PTPN13 PDS5B FTL ELAPOR2 ABCA6 UBE2D3 MKNK2 KDM5D FTH1 TBC1D2 NKRF G0S2 ADAM10 B4GALT5 LPGAT1 LUC7L3
CIRBP ACTN2 MORF4L2 CCT5 DCC RALY NUCB1 RBFOX1 APP TMTC4 DNAJA4 PRMT3 INPP4B ADCY5 ZSWIM6 UBC DPYSL5 PPID ANKRD12 EFCAB7 SFMBT2 ITGB3BP NDRG1 SMARCA2 GPBP1
ZDHHC11B ENO4 HSPH1 ANP32A SMOC1 TLE4 ANKUB1 HSPB1 CHORDC1 JADE2 ZNF117 MSMO1 ASAP1 PDE4DIP HBP1 HSP90AA1 MBP PIGL CCDC7 SLC38A2 SLC13A3 DEPTOR IGF1R NR4A1 BNIP3L
DEDD2 PDXK PPP1R15A TENT4B LCORL LDB3 RPL37AP8 GXYLT2 AFF3 ZNF24 AHCTF1 CARNS1 PDLIM5 HNRNPA2B1 IRF2BP2 GTF2IRD1 PMVK MCU GSTO2 CADM2 IQCJ-SCHIP1 TMEM123 UBB IL6ST APOLD1
PWWP2A C1GALT1 REPS2 ITPRID2 PLEKHH2 ST13P5 PRKCA L3MBTL4 CDKL1 SERF2 LRRTM3 NAMPT DNAJA1 YPEL2 NOP58 ARHGEF7 SHMT1 SLC26A3 SPATA6 MFSD6 CLIP2 HNRNPU MOBP TXNIP PHLPP1

Study: PMC9170821
